Organism: Homo sapiens
Source: Harmonizome dataset Allen Brain Atlas Adult Human Brain Tissue Gene Expression Profiles
Set type: tissue
Association: gene-tissue associations by differential expression of gene across tissues
Measurement: gene expression by microarray

High expression (1641):
TTK STX11 RNF126 OR14C36 SLC30A2 TNNI1 MRGPRG-AS1 C3orf22 HSPC081 KPNA1 EVPL APOL1 HEATR5B PTMS NLRP9 SSX5 WWP1 PRR13 TMPRSS3 PMEL UFSP1 NRL TMEM207 PRELID2 TAS2R39
WFDC10B ALOX15B LINC02693 HEATR1 EIF5A WDTC1 MUC3A DUXA PCYOX1L LOC113230 DYTN GLB1 NAP1L1 OGFOD1 IL2RB NOL6 NEU3 C8orf82 OGDH NHERF2 SCGB1A1 NUDT7 AQP7P1 ALOX12B KIR2DL4
VMAC GP1BA VDAC1P1 ALPP ATOSB YIF1B DYM CALCA CREBRF C1orf210 CAGE1 OR2W5 CT45A1 OR2A20P LOC389842 TMEM119 NUSAP1 CLIC3 PRSS56 FOXS1 KRT6C OR10Q1 CD300LD-AS1 LCE1E GFRAL
MAFK C5orf58 INSL4 LCE4A PARS2 TTC39B LGALS3BP FBXO43 MGC27345 LOC284912 ATP5F1C ZNF541 ZNF746 RBMS2 USP35 LOC100128843 B3GAT1-DT FOXQ1 HCG9 IRX4 NDUFB2-AS1 PRKACA ZBED1 ITGAD SHOX
IFITM5 CGB1 CNGA1 TCEAL7 F7 TBC1D27P REM2 ALKAL1 TMEM38A TMEM135 PRMT3 LOC646517 GGT1 DPEP3 GAPDHS THAP10 XPOT LINC03042 BCORP1 TMPRSS2 LCE1C DDA1 LTB4R TMEM72 ZNF341
DDX3Y TEKT4P2 LOC100128364 FBXW10B KIF12 FGF23 RNF38 PIK3R5 IRGC KRTAP12-4 EFNA4 GPN1 VPS9D1 RPP25L CIMAP1C CBX3 FOXI3 GLRB UBE2O ARMCX3 CCDC70 MYBPH GABRR1 CD79A GATA1
OSBP CBL GJA9 CHIC1 OR5L2 TEX13B LOC400553 ANXA2P3 CYP2W1 FOXR1 UCN ZC3H8 KRT78 SDHCP2 APTX LOC100131582 IFNL3 PKD2L2 KIF20A TMEM277P ANAPC13 LINC00304 KRT9 SIM2 TTLL8
FAM47C C20orf181 FAM193B CHAT TPM3P9 SENP5 ERN2 ABCA4 HSDL2-AS1 ARL1 PPBPP1 HTR3A PHF7 LOC729173 SKP1 PTCD2 LOC401021 SERPINA6 MDFI ATPAF1 TMPPE LOC389199 SIKE1 PIK3AP1 GALP
CHCHD3 CYB5R3 TTLL10 LOC284648 BTNL8 PRRX2 EIF5AL1 LTB4R2 CYSLTR1 WDR62 CSNK1D PNPO PPIP5K2 PAX9 IL17REL PDGFB PGRMC2 RGPD8 ZDHHC24 MAP9 HAPSTR1 MSLNL B3GNT6 EIF1B TMEM175
LINC01144 GGT3P PTGES2-DT RGS9BP PSMG2 ACOT13 TEKTL1 ZNF280B FAM110D USP17L25 HLA-DOB LINC01120 EPM2A FUT7 A2ML1 DEFB132 CTBP1-DT TEDC2 OR6W1P IMPG2 HNF1A DNAH17 CRIPTO3 IRAK3 BRAF
MAP1S VPS18 FKBP4 NXF3 DDX19A ZNF763 DUS3L TFF3 ANKRD52 CHRNB2 PRUNE1 NKX3-1 TMPRSS12 DLX4 FAM9B MIER2 TRIM15 TBC1D4 UNC13D ZNF610 SLC35A4 AQP10 TRUB1 HELZ ITGA1
HMHB1 SOCS3 EBP ZNF846 CPA5 FGF7P3 DCAF4L2 GJB3 CHST13 ADRA2B OR10H5 KMT2D ABHD16B ZNF75A CARTPT TERT IRX5 FGF7 CGB2 PIMREG TOMM20L TMEM63B HMX1 PPP1R36 PRKAA1
CALML5 BMPR2 TIMM8A CKAP4 IL31 FLJ36848 TMEM52 EIF4BP3 TMEM33 EXOC3 HELZ2 GDF11 ENTREP3 KRTAP19-8 CDK5R2 ZBTB49 KCNJ14 CHP1 IRX3 OR1E1 SOAT2 RHCG NPCDR1 UHMK1 CCL25
ARHGAP39 RNPS1P1 SPEF1 SURF4 NUDT19 SP7 CASKIN2 NAGA SLC39A9 IVL PEX1 SPSB4 GH1 TK2 LRRC52 FLYWCH2 EFNA2 CSF1 GPR148 DNAJC16 SLX9P1 PIGC ACTR2 BSND PHF1
TAS2R50 CEACAM20 GUCA2A PDGFD NAT8B CNTROB CEP170P1 KRTAP5-2 TRIM29 RUSC1 CASKIN1 STAR LINC02875 LINC00315 UBE3C BIN3-IT1 MEX3D ISCA1 KRTAP5-9 CEP43 PYY2 OR52E8 INTS1 RIPPLY3 OR2B11
HSD17B7P2 CHMP7 LHFPL5 PLA2G10 CIMAP2 OLIG3 GPR149 GMCL2 TMEM37 MON1B CACNA1F CNOT11 TLX1 GLMP NPHS2 CD7 NDUFV3 ERVV-1 CLCN1 CLRN2 XK F2RL3 KRT3 RAB3GAP2 ILRUN
MYBPC3 PSMC5 CYP3A43 KIAA1549 XIRP2 KLK9 SOS1 OR11H12 LOC648987 FRMD1 HDGF GPR150 RASGRP4 MIMS1 OR3A1 ACTR8 SLC30A9 FOXP4 NEK1 DYRK4 LHX3 CCDC158 CLASP1 DNASE1L3 NANP
SLC46A1 MGC34800 OTUD6A HSBP1L1 GRM2 POMC MRPL47 GOLGA8EP HAR1A CCDC85B RAD51 GIPR ATP1B4 KLK12 LINC00608 CSF3R PCK1 UBOX5 LIPN EPB41L4A-AS2 MBNL1 AAK1 LRR1 ADAM29 EDDM3A
NCKAP5L HGC6.3 OPA3 ZNF707 TBXA2R RBMS1 AGBL2 RRM2B RITA1 LOC401480 USP6NL BIRC2 UCP3 KLHL33 LOC390760 TTC22 DNAAF3 RAI2 PRDM13 IFT54 FAR2P1 BLTP3B NUCB1 EVX1 HSPA9
INHBE CXCL8 CTAGE4 IGF2BP1 TGFA YIPF2 NDUFAF6 MXD3 MYRF-AS1 ATG14 TP53AIP1 DGKQ PMFBP1 SP6 DCUN1D1 TLNRD1 SDHD NCOA7 ACTR10 TREML1 PARD6G-AS1 INSIG2 DCD BCAM NAALADL2
UPK2 FSD1L GJB7 CYP11B1 BCL2L13 INS GDF7 ESR1 LCN6 CAST DNAJB4 P2RX3 PEAR1 UTS2 VSIG10L SLC67A2 PSMA3 MTERF3 MPIG6B CSAG3 MYPOP SUDS3 TMEM184A NSUN4 DUSP9
OAS1 GPR156 ADPRHL1 HOXB13 C15orf62 SPRED3 LRP6 SLC16A3 FBN3 KIF21A CEP63 SLC22A20P SLC16A6P1 CDK3 HNF4A GNRH2 FAM43B LOC728743 PROSER2 LMAN1L LCE3E MIR205HG NCF4 MEFV DMRTA2
TOX4 TAS2R41 NMRAL1 APEX2 EFCAB3 RARA GAB4 SESN2 CDRT4 G0S2 MRPS14 GGTLC1 KRTAP5-1 INTS7 ZNF791 TSPAN31 DNASE1 GPSM3 PUS10 ASB4 TNFSF14 HYKK JMJD1C-AS1 DSCAM FOXC2
EXOSC6 ESRRB GGNBP1 OR52N4 DCUN1D5 PCDHB19P EIF2AK3 ZNF213 TSC22D2 TANGO2 WT1-AS IL36A TMEM185B CASP8 PTPN22 VAT1L LINC01249 CDR1 ACADSB PRSS58 KLF1 ACKR2 CD3E SERPINB2 PLIN4
ETV3 H1-6 POLR1A TMED10P1 LINGO4 RASIP1 NACC2 GPANK1 KRTAP26-1 SCGB3A2 UBE2NL SPINDOC C7orf57 SLC27A1 BTNL10P GRIN2D ANKMY2 TBATA CNGB1 TNFRSF12A KRTAP13-4 LOC100129852 OR1E2 RAB39B TAAR5
RPA4 SLC2A3 DSTNP3 GABRG2 GPR12 AURKA DNASE1L1 TYRP1 CSAG4 CCDC184 ARHGEF15 LDHB TRNP1 CIB2 PRUNE2 SMTNL1 CCDC66 SLC25A2 MSANTD3 MUC2 LRRC8E CYP17A1 FAM222B CAPZA2 SGPP2
SCO1 PAFAH1B2 OSBPL9 ALKBH6 IL17RE LANCL3 CLDN22 IL26 WDR93 CMIP CYP11A1 CLCN5 ZSWIM4 GMIP RTCA SLC10A1 BZW1 IAPP IPO11 GCLM FRMPD3 RSPRY1 TMX4 CRBN VCY
LRFN1 PTCHD4 LOC729603 LOC100129455 SCGB1C1 LOC728613 SEPHS1P4 CALCB HSPB6 A4GALT NYAP2 CDKN3 AP3S2 ALPI LIAS BAAT MTFR1 EIF5A2 ACLY C2CD4B DNAJB13 C12orf56 COX8C PSEN2 RAB2B
RNF20 DDX18 CABP7 CYP2B6 TPP2 OR52W1 KLF2 EXOC5 GDPD4 LRP11 APOL4 VSX1 SDR39U1 PDE4C DLAT GAS8-AS1 LRP5L LY6G5C SLC35F2 S100A10 C2CD4A PPP6R1 NAT16 LOC100128416 SLC10A3
LOC100287852 ART5 FCER2 UGGT1 OR10V1 CXCL3 UBA3 ASAH2 ZNF137P ROM1 WNT8A BHLHE23 CAPRIN2 PRB1 MIPOL1 NRG1 FEN1 UTF1 NXNL1 PRSS8 LRRC49 PPT1 SYAP1 HSPD1 PLPP7
SKIC3 NOX4 KRTAP9-8 UCN2 C10orf88 USP8 GGTLC2 SIAH1 GPAT2 KRTAP9-4 AQP2 GON7 R3HDML IYD ZNF570 LOC100132306 SHANK2-AS3 PIGP LRRC41 GPR179 TNS1 NCKIPSD FNDC11 MCAM DNAJB7
IL1B SERPINH1 BMF NOP14-AS1 TTC1 KRTAP8-1 FBLIM1 CYP4F8 DKK4 DNAJC28 HHLA2 GKN1 IGKV1D-8 PCDHGA7 BICRA PFDN4 NGF NXN HSPB2 FXYD2 PFN1P2 SCRT2 SLC7A6 ZBTB42 VARS1
HSD17B12 SLC6A10PB LINC00261 LIME1 ACHE CASP2 SUCLA2 KRTAP6-1 STK40 DPRX KCTD10 RUNX2 PLBD2 LOC440934 NR0B1 FBXL14 IRF2 GMEB2 LGALS8 AGAP2-AS1 ABHD10 FGD5 KIAA1143 CDC27 SLC25A3
ZNF20 FOXE1 HSPB8 LRRC9 TNXB APOA1 SUN5 PTRH1 SBK2 SPATC1 C9orf163 ABITRAM ADAM21 FAM209B SHH LINC00957 PIF1 ZNF16 STRA6 NEFM SLAMF7 MARCHF10 LOC100130264 METTL1 OR4F3
CFAP221 MAP2K7 FAM219A C6orf62 MATN4 NHLRC4 OSBPL6 CT47A11 RSPH6A RAB3D HOXB-AS3 KRTAP12-3 GPBAR1 GLIS2 TOM1 ZNF517 CISH RASGEF1B SNX10 SNHG14 CYB5R1 PALM3 CXCL17 SPOCK2 CPT1A
KRTAP2-4 LINC01278 PPP1R3D HMGB3P1 CDV3 INCA1 MPZ TSPAN10 VPREB3 SBNO2 CRACD ZNF324B RUFY3 TLX1NB RBM22 ANKRD17 PLCXD2 OR2H1 ECD LY9 IRX1 CCL14 TMEM176A AMER1 FGF7P6
PI15 ACSM2A ACER1 PRPH DUSP8P1 ZBTB33 SPANXA2-OT1 SLC25A19 KDELR2 MUL1 IGSF9 BRAP ZDHHC8 ELAVL2 GFI1B TRIM36 RAET1K SPRR2E HAAO DMRTA1 TMPRSS6 ACAD10 KCNV2 UMOD TFDP2
TAF9B TMEM176B UCK2 VDAC2 NKX2-5 ARL8A ATP5PB OR10G2 GLRX3 PHGR1 SEMA3C CDKN1A CPSF3 FAM215A TBC1D19 RXRG TBKBP1 C20orf144 PRR25 CTRB2 ST8SIA4 OR4D6 RNF26 AMBN TIMCC
TBX21 CDC50B C16orf78 FGA RPS26 SYNJ1 FGF8 GOLPH3 HNRNPAB AHNAK2 F9 EDN3 ATP1B1 RNASEK PGAP4 STX17-AS1 OTC OR4D2 SPANXB1 LCP1 ATG2B MBD3L3 STN1 ATP6V1E1 CLPSL1
PAX4 MAP3K2 TMEM239 DYNLL2 SOX17 ITGA7 LOC645181 NPW FKBP9P1 FAM161B RPN2 ASB16-AS1 GNS VMP1 FGD1 PDHX ACP3 FRG2C LOC400590 MTX3 FBXO36 TTLL2 HCG4B PRB4 LAMTOR3
MAMSTR UNC93B1 NEFL FOCAD ACAN RAB21 MIXL1 GPR3 PIK3CB RFX1 FCMR GPR39 FAM201A GJD3 KRT15 ADAMTSL5 STING1 FGFR4 TCIRG1 CILP GMNC LINC01191 LOC100129434 HAND2 HAP1
LINC00687 CYSRT1 NFATC4 S100A5 GHRHR LPAL2 RAB18 ZNF157 PNPLA3 CDH16 TLR5 APOL3 ASB16 H1-7 DENND4B HHEX CDSN CFAP65 ZFYVE19 KDM2A AVL9 CYP24A1 SPINK7 LOC100418883 HYPK
GRPEL1 SPATA32 PCDH9 LLPH DNAJA4 ARL2BP CCDC127 KLF14 ISOC1 AJAP1 CRKL WDR37 GCM1 ZNF554 SAA1 MOB1A ERLEC1 SEPTIN6 FTMT CCDC126 CKM SLC6A15 OR11A1 DPH3P1 SLAMF9
SSTR4 MAP1LC3B ANKRD50 DEFB124 LBH RIPK1 GHITM TRGV5 NPBWR2 DNAJC13 VWA8 DNAJB1 FGFBP1 LOC100130856 AKT1S1 ZFP36 MRPL35 AGRP MROH5 KLK14 CANT1 RAB6A KRTAP2-1 ZNF138 PRCC
TMEM14EP LYPD3 PHF23 MRPL50 DUSP13B STK24 NOCT HS3ST3A1 NIPA1 LOC440570 C9orf152 NTF4 GAPDH ZNF805 LYSET DPH3 DENND1C CRACR2B PLSCR3 SH3BGRL2 ZSWIM3 MIR22HG RHBDD3 RNFT2 HSPB7
RTP2 ZDHHC19 GZMH HCG18 PRR21 ST13P2 SLC35F6 SNCG ZNHIT1 GPHA2 TCP11L1 HNF1A-AS1 PEX3 SERAC1 LILRA3 SLC35G5 C15orf40 TEN1 FBXL19-AS1 KISS1 MNX1-AS1 FOXF1 IMPDH1 LMOD2 LINC00997
POLM CDCA3 EIF4EBP2 GATD3 TFAP2C CBARP USP46-DT EN1 AUH COLEC10 NDST1 ZFP41 PNRC2 LMO1 ADA2 C19orf25 MCHR2-AS1 RNU12-2P ZBTB37 SIX5 CCNG1 NPPC TTBK2 RGS13 MAP1B
LINC00479 CD200R1 MEAK7 TPH1 KCTD7 ADM2 PLA1A CES1 ASB13 IL4I1 RBMS3 KCNK7 VPS35 LINC02897 ADAM20 ZNF366 SUSD2 TBX6 PRSS2 RAB11B GJA4 IFT52 OR2T4 TMEM191B SPRING1
ZNF367 PLCD4 DNAJC27 GOLGA8CP CSAG1 TM9SF3 ATXN1L MINPP1 STAT5B DSTN SLFN12 SLC46A3 CERT1 ESPL1 VASP IRAK2 SLC20A2 CHEK1 EPAS1 LINC02907 MAPRE3 DEXI KRTAP9-2 ZFPM1 WEE1
PRB3 TMEM60 AJM1 ZMYM4 SOX15 GYPC CENPK DDX11L2 EMC10 CCDC187 LOC100130691 LOC283683 VPS4B REEP5 FBXO42 USP14 DYNC1LI1 CFAP184 ANO2 CLEC10A EPB41L3 PAK2 TOGARAM2 RIMKLA BGN
AVEN NDUFB4 MMP11 RP1L1 WASHC4 TEX44 WFDC3 ZBTB26 SLC31A1 ALPG ZNF579 RORC C21orf58 CAP1 PDCD10 RRAGC ZNF385A CNNM2 IGDCC4 SLC67A1-AS PGM3 ADAMTSL4 OR2A12 PCDH12 MRGPRD
PPTC7 GAS6 KBTBD3 SPRY4 OR10H2 C19orf44 DYSF TMEM82 ZNF81 SPN MUC12 TZMP1 POM121L12 CCL24 THBD PRXL2B OPA1 ITSN2 PANX1 PRICKLE4 EPB41L1 SLC45A4 KCND1 CIMIP5 UGT2B17
PRSS12 BOD1 ADPRH CAVIN2 NCCRP1 PPY LCE3A SYDE1 YIPF4 NSMCE2 FAM201B MMEL1 PDCL3P4 KLF4 PIAS2 UBXN2A ACTRT2 HCAR1 TAFA5 CEBPG LARS1 IL6 GOLGA2 FOXF2 RAB1B
SERPINA1 LDHAL6A KCNJ5-AS1 TBC1D28 ESAM FUNDC1 TJP3 SPI1 AZU1 SERINC4 APOL5 DLEU7 UGT2A1 OR4C12 PROP1 TMEM252 ZC2HC1A DCTN4 ELANE RIPOR3 TMEM167A CCDC69 BUD13 MIP TMEM69
ADARB2-AS1 SPDYA KLK2 PDP2 CAPZB PCBD2 COX6A2 STARD3NL USP41P AK1 ACKR5 C19orf53 ZNF474 HMG20B RAPSN ERP29 C17orf107 FAM138F HOXC5 TMC4 LINC02913 SRD5A1 KRTAP10-9 UBE2L3 CPZ
NOSTRIN SLC6A6 P2RX6 MXRA7 LINC00626 RDH16 PIK3R6 HNF1B SLC51B RANBP6 GABRR3 CRLF2 LDOC1 SERHL2 TACR2 FPR1 CDKAL1 MRPL52 NFKB2 PDK3 PRSS53 C8orf88 HIPK3 ATXN3L NDUFAF7
SLC7A14 SHROOM1 RBM34 B3GALT4 NCAPH ZNF503 RAB42 CABP5 LCE2D UBE2R2 CPTP CIRBP-AS1 NPR3 DAXX CCDC185 PRSS50 HCN2 SLC12A6 LOC286359 SOWAHD IRX6 LINC00654 REXO2 NUDT3 CD24
IGF2-AS MAP7D2 CYP26C1 NOS3 PLK3 TTC9C NR4A1 NAA25 TSLIG2 BARX2 GREM2 CARD9 RASSF8 RRAS DESI1 TSPAN33 MIOX NEFH EIF3H TAS2R1 CEACAM19 OBSCN-AS1 ESRRA LOC442517 CIMIP2A
KCTD9P6 KCNJ4 GBE1 SOX7 SLURP1 LRRC24 UQCRHP2 TCEAL8 LCE1F CCN5 RNPS1 ARHGAP27P1 LGI3 LCNL1 FLT3LG VPS33A LOC100286895 TMEM201 HMGB3P24 FXR1 DMXL2 ISL1 ENTPD7 KLHL11 SLC39A8
SLC35G4 ZCWPW2 MEIS3P1 AVPR2 CLCN3 TMEM132E TRIM5 NAPA TPSG1 ARID5A CMKLR2 DOK3 CABLES2 FBXO30 IL21R PAPPA LOC643438 FAM13B GORASP2 DUSP15 DDI2 LRRFIP1 VAV2 CCDC43 CD55
SLC34A3 SYCE1L PPP1R1C CKMT2 RTKN MYH10 RHOBTB2 KCTD21 MRGBP ZNF101 LHFPL7 ZNF285 POU4F1 SLC16A6 MRPL13 KANK3 EIF4E3 CSH1 COPZ1 LMOD1 PAK4 ANXA2 HSPB1 ZNF441 NID1
GNRHR TMEM151B NKX2-3 EXOC3L2 NPAT KRTAP5-10 QPRT FBXL19 TBC1D22A-AS1 ZNF697 SMARCAD1 TCAF2 BEST4 HABP4 TOP1P1 MTG1 SLC12A1 PDIA3P1 MPC2 ZBTB7B MUC6 ZNF431 SMAGP SOD2 UBE2V2
MED7 CDHR1 ITGA5 FARSB HCRTR2 JAK3 LOC442113 DENND1B CNST FAM187B ALG3 ROPN1L FAM174C THAP9 LOC341378 LOC100130938 PRICKLE3 TMEM86B GRN OR2AT4 CT45A6 SLC25A47 INKA1 GZMM LOC643387
LRRC8C CDK15 MROH7 KRT81 IFNA1 MOS TAF1L VAMP1 ATP5PDP3 AMIGO3 SECTM1 SCAF1 ATP1A3 LMX1A PRSS47P TENT5A FABP3 SCGB2A2 TRIM49B ERCC2 FAM135B OR2Z1 TAF12 OSTCP1 GH2
SMARCA2 HOXB7 TUSC2 PSMD12 GSTT1 TNIP1 GPR78 CD34 M6PR MNMIP1 PDZD8 BTN2A3P SYNE3 EXOC6B TEAD3 GLIS3-AS1 ZSWIM8 CMC1 CAPZA1 HSPE1P7 CLINT1 XCR1 PGBD4 DNAJC6 ONECUT3
KRT86 LHX8 TFE3 EEF1E1 WBP11P1 PRX TDH NHSL1 SRP14P1 GBP6 BPIFB2 SACK1H CDC42BPA ARMCX1 TAAR8 GDNF

Gene list: oculomotor nuclear complex, right
